response to gold nanoparticle
Mus musculus, Gene Ontology annotations

Any process that results in a change in state or activity of a cell or an organism (in terms of movement, secretion, enzyme production, gene expression, etc.) as a result of a gold nanoparticle stimulus.

Identifier: GO:1990268
Parent terms: is a response to transition metal nanoparticle
Aspect: biological process
Evidence codes: IEA electronic annotation

Genes annotated directly (1):
- Mpo (myeloperoxidase): involved in, IEA
